negative regulation of IP-10 production
Mus musculus, Gene Ontology annotations

Any process that stops, prevents, or reduces the frequency, rate, or extent of production of IP-10.

Identifier: GO:0071659
Synonyms: negative regulation of chemokine (C-C motif) ligand 10 production; negative regulation of CXCL10 production
Parent terms: is a negative regulation of chemokine production; is a regulation of IP-10 production
Regulates: negatively regulates IP-10 production
Aspect: biological process
Evidence codes: IEA electronic annotation; ISO sequence orthology

Genes annotated directly (1):
- Oas3 (2'-5' oligoadenylate synthetase 3): involved in, IEA; ISO

Genes annotated directly: involved in, ISO (6):
Oas1f, Oas1e, Oas1a, Oas1d, Oas1c, Oas1h
